Organism: Mus musculus
Source: Mouse Genome Informatics, Mammalian Phenotype annotations of single-gene genotypes

Genes whose perturbation gives this phenotype (4):
- B9d2 (B9 protein domain 2): B9d2<tm1a(EUCOMM)Wtsi>/B9d2<tm1a(EUCOMM)Wtsi>
- Nsun2 (NOL1/NOP2/Sun domain family member 2): Nsun2<tm1a(EUCOMM)Wtsi>/Nsun2<tm1a(EUCOMM)Wtsi>
- Polb (polymerase (DNA directed), beta): Polb<tm1a(KOMP)Wtsi>/Polb<tm1a(KOMP)Wtsi>
- Rpgrip1l (Rpgrip1-like): Rpgrip1l<tm1a(EUCOMM)Wtsi>/Rpgrip1l<tm1a(EUCOMM)Wtsi>

Phenotype: thin motoric part of trigeminal nerve
slender appearance of the portion of the trigeminal nerve containing motor fibers, motor fibers are only found in the mandibular branch of the trigeminal nerve and derive from the basal plate of the embryonic pons
Identifier: MP:0013928
Parent terms: is a abnormal trigeminal nerve morphology
